Organism: Homo sapiens
Source: Harmonizome dataset HMDB Metabolites of Enzymes
Set type: metabolite
Association: protein-metabolite associations by manual literature curation
Measurement: association by literature curation

Genes (81):
PLCG2 ATP8A1 PLCXD3 PREX1 PIP4P1 PLCE1 PLCB4 ATP8B4 PIGO PIGH PITPNM3 PIK3CB PIK3C3 PLCXD2 CAVIN2 ATP8B3 PLTP PIGG PLSCR1 PIGL PLCB3 ATP8B2 PLCZ1 ATP8A2 PIGV
PLCXD1 PIGB PITPNC1 PLCB1 PLCD3 ATP10B PIP4P2 ATP10A PIGW PLEKHA8 PIGA ATP11A PLCH1 PIGC PIGN PLCD1 PLSCR2 PITPNA PIK3CG ATP9A PIGS PLSCR4 PIGF PIGY PLSCR3
ATP11C PLCB2 PIGQ PISD PLSCR5 PITPNM1 TPTE2 ATP8B1 PTDSS1 PIGZ PIK3CA PIGX ATP10D INPP5D PIK3CD ASAP1 PLCH2 PTDSS2 PIGM ACAP1 PLCD4 PIGT CNGA4 PIGU PTEN
PLCG1 PITPNM2 INPPL1 PITPNB PLA1A ATP11B

Set: PIP3(18:1(9Z)/18:1(9Z))
Link: http://www.hmdb.ca/metabolites/HMDB10159
